semaphorin receptor activity
Mus musculus, miEAA, miRPathDB GO Molecular function mature

microRNAs (1):
- mmu-miR-186-5p
